GO0031647 regulation of protein stability
Rattus norvegicus, miEAA, miRWalk GO mature

microRNAs (6):
rno-miR-494-3p, rno-miR-21-5p, rno-miR-132-3p, rno-miR-1-3p, rno-miR-15b-5p, rno-miR-16-5p
